Ubtf (upstream binding transcription factor, RNA polymerase I) (part 2 of 2)
Mus musculus, TFLink, small- and large-scale evidence

Targets, continued:
Mlf2, Mlh1, Mllt1, Mllt10, Mllt11, Mllt3, Mllt6, Mlxip, Mlycd, Mmaa, Mmab, Mmadhc, Mmd, Mme, Mmgt2, Mmp11, Mmp14, Mmp17, Mmp24, Mmp28, Mms19, Mn1, Mnd1, Mnmip1, Mnt,
Moap1, Mob1a, Mob1b, Mob2, Mob3a, Mob3b, Mob3c, Mob4, Mocos, Mogs, Morc3, Morn1, Mosmo, Mov10, Mov10l1, Mpc1, Mpc2, Mpdz, Mpg, Mphosph10, Mplkip, Mpnd, Mpp2, Mpp7, Mpped2,
Mprip, Mpv17l, Mpzl1, Mreg, Mrgbp, Mroh8, Mrpl12, Mrpl13, Mrpl14, Mrpl15, Mrpl16, Mrpl18, Mrpl21, Mrpl33, Mrpl39, Mrpl40, Mrpl44, Mrpl48, Mrpl53, Mrpl58, Mrps16, Mrps18c, Mrps24, Mrps26, Mrps34,
Mrps7, Mrtfa, Ms4a1, Msh6, Msi1, Msi2, Msl1, Msl2, Msl3, Msmo1, Msrb3, Msto1, Mt-Cyb, Mta1, Mta2, Mta3, Mtarc1, Mtarc2, Mtbp, Mtch1, Mtch2, Mtcl1, Mtcl2, Mtco1, Mtco2,
Mtcp1, Mtdh, Mterf3, Mterf4, Mtf2, Mtfr1, Mtfr1l, Mtfr2, Mtg1, Mthfd2l, Mtmr1, Mtmr10, Mtmr12, Mtmr2, Mtmr3, Mtmr9, Mtnap1, Mtnd1, Mtnd2, Mtnd5, Mtnd6, Mto1, Mtor, Mtr, Mtres1,
Mtrex, Mtrf1l, Mtss1, Mtus2, Mtx1, Mtx2, Mtx3, Mvb12b, Mvk, Mxd1, Mxd3, Mxd4, Mxi1, Mxra7, Myb, Mybl2, Myc, Mycbp, Mycbp2, Mycl, Myef2, Myh9, Myl12a, Myl2, Myl4,
Myl6b, Mylk4, Mynn, Myo10, Myo18a, Myo19, Myo1b, Myo1c, Myo1d, Myo1g, Myo5a, Myo5b, Myo6, Myo9b, Myrf, Myrip, Mzt1, N4bp1, N4bp2, N4bp2l1, N4bp3, Naa12, Naa15, Naa16, Naa20,
Naa30, Naa35, Naa50, Nab1, Nab2, Nabp1, Nabp2, Nacc1, Nacc2, Nadk, Nadk2, Nagpa, Nalf1, Nalf2, Nanos1, Nans, Nap1l2, Nap1l4, Napepld, Nat8f1, Natd1, Nav2, Naxe, Nbea, Nbeal1,
Nbeal2, Nbl1, Ncald, Ncam1, Ncam2, Ncaph2, Ncbp2, Ncbp2as2, Ncbp3, Nceh1, Ncf1, Nck1, Nck2, Nckap1, Nckipsd, Ncln, Ncoa1, Ncoa2, Ncoa4, Ncoa7, Ncor2, Ncs1, Ndc1, Nde1, Ndel1,
Ndfip1, Ndfip2, Ndnf, Ndrg1, Ndrg4, Ndst3, Ndufa11, Ndufa12, Ndufa6, Ndufaf3, Ndufb11, Ndufc2, Ndufv2, Nebl, Nectin1, Nectin3, Nedd4, Nedd4l, Nedd9, Negr1, Neil3, Nek1, Nek6, Nek7, Nelfb,
Nemp1, Nenf, Net1, Neurl1b, Neurl4, Neurog3, Nexn, Nf1, Nf2, Nfat5, Nfatc2, Nfatc3, Nfe2l1, Nfe2l2, Nfia, Nfib, Nfic, Nfil3, Nfix, Nfkb1, Nfkbia, Nfkbiz, Nfs1, Nfxl1, Nfya,
Nfyb, Ngef, Ngly1, Nherf1, Nherf2, Nhlrc3, Niban1, Niban2, Niban3, Nif3l1, Nin, Ninj1, Ninl, Nipa2, Nipbl, Nipsnap2, Nisch, Nkain1, Nkapd1, Nkd1, Nkd2, Nkiras1, Nkiras2, Nktr, Nkx2-2,
Nkx2-4, Nlgn2, Nln, Nlrx1, Nmd3, Nme2, Nmi, Nmnat1, Nmrk1, Nmt2, Noa1, Noc2l, Noc4l, Noct, Nod1, Nog, Nol4l, Nomo1, Nop14, Nop2, Nos1ap, Notch1, Notum, Nova2, Noxa1,
Noxo1, Npas2, Npc1, Npc2, Npcd, Npdc1, Npepl1, Npepps, Nphp3, Nploc4, Npnt, Npr2, Npr3, Npsr1, Nptn, Nptx1, Nr1d2, Nr1h2, Nr2c1, Nr2c2, Nr2f1, Nr2f2, Nr2f6, Nr3c2, Nr4a2,
Nr4a3, Nr5a1, Nr5a2, Nr6a1, Nrbf2, Nrdc, Nrep, Nrf1, Nrg4, Nrip1, Nrm, Nrp2, Nrros, Nrsn1, Nrtn, Nrxn2, Nsd2, Nsd3, Nsf, Nsfl1c, Nsg1, Nsl1, Nsmaf, Nsmce4a, Nsun2,
Nsun6, Nt5c2, Nt5c3, Nt5c3b, Nt5dc1, Nt5dc3, Nt5m, Ntan1, Ntmt1, Ntn1, Ntn3, Ntn4, Nuak1, Nub1, Nudt1, Nudt16, Nudt17, Nudt19, Nudt3, Nudt4, Nudt6, Nudt8, Nudt9, Nufip2, Numb,
Numbl, Nup153, Nup188, Nup210, Nup214, Nup35, Nup54, Nup58, Nusap1, Nutf2, Nvl, Nxf1, Nxn, Nxpe3, Nyap1, Oard1, Oat, Odc1, Odr4, Ogfod2, Ogfrl1, Ola1, Olfm1, Olfml2b, Oma1,
Onecut2, Ophn1, Opn3, Oprd1, Optn, Orai1, Orai2, Orc1, Osbp, Osbp2, Osbpl10, Osbpl2, Osbpl6, Osbpl7, Osbpl8, Osbpl9, Oser1, Osgin2, Ostm1, Otub1, Otub2, Otud1, Otud3, Otud4, Otud5,
Otud7b, Otulin, Otulinl, Ovca2, Oxct1, Oxld1, Oxr1, Oxsm, Oxsr1, P2rx4, P2ry1, P3h4, P4ha2, P4ha3, P4htm, Pa2g4, Pabir1, Pabpc1, Pabpc4, Pabpn1, Pacs1, Pacsin2, Pafah1b1, Pag1, Paip1,
Paip2b, Pak2, Pak6, Pakap, Palm, Palm3, Pals1, Pals2, Pam, Pamr1, Pan3, Pank1, Pank2, Paox, Papolb, Papss1, Paqr3, Paqr4, Paqr5, Paqr7, Paqr8, Paqr9, Pard3, Pard3b, Pard6a,
Pard6b, Pard6g, Parl, Parm1, Parp12, Parp2, Parp4, Parp8, Parp9, Pate2, Patz1, Pawr, Pax2, Pax5, Paxbp1, Paxip1, Pbld1, Pbld2, Pbrm1, Pbx2, Pbx3, Pcbd2, Pcbp1, Pcbp2, Pcbp3,
Pcbp4, Pcca, Pcdh15, Pcdh19, Pcdhb20, Pced1b, Pcgf1, Pcgf2, Pcgf5, Pcid2, Pcif1, Pcm1, Pcmt1, Pcmtd1, Pcnp, Pcnx1, Pcnx4, Pcsk2, Pcsk4, Pcsk6, Pcsk7, Pcyox1l, Pcyt1a, Pdap1, Pdcd2,
Pdcd4, Pdcd6ip, Pde10a, Pde1b, Pde3b, Pde4a, Pde4d, Pde4dip, Pde5a, Pde7a, Pde8a, Pde8b, Pdf, Pdgfa, Pdgfb, Pdgfc, Pdgfra, Pdia3, Pdia6, Pdik1l, Pdk1, Pdlim1, Pdlim5, Pdlim7, Pdp1,
Pdpk1, Pds5a, Pds5b, Pdss1, Pdxdc1, Pdzd7, Pdzd8, Pdzrn3, Pear1, Peds1, Peg10, Peg12, Peli1, Peli2, Per2, Per3, Pet117, Pex11b, Pex13, Pex3, Pex5, Pex5l, Pex7, Pfdn4, Pfkfb2,
Pfkfb3, Pfkl, Pfn1, Pfn2, Pfn4, Pgap2, Pgap4, Pgap6, Pgbd1, Pgbd5, Pgk1, Pgls, Pgm1, Pgm2, Pgm2l1, Pgp, Pgpep1, Pgrmc2, Phactr2, Phax, Phc2, Pheta1, Pheta2, Phf10, Phf12,
Phf13, Phf14, Phf19, Phf2, Phf20, Phf20l1, Phf21a, Phf21b, Phf23, Phf24, Phf3, Phf7, Phip, Phkb, Phlda1, Phlda3, Phldb1, Phldb3, Phlpp1, Phlpp2, Phospho1, Phospho2, Phtf1, Phtf2, Phyhipl,
Pi4k2b, Pi4ka, Pi4kb, Pias1, Pias2, Pias3, Picalm, Pierce2, Piezo1, Piezo2, Pigb, Pigc, Pigl, Pign, Pigp, Pigq, Pigv, Pigw, Pih1d2, Pik3ap1, Pik3ca, Pik3cb, Pik3cd, Pik3r1, Pik3r5,
Pikfyve, Pim3, Pip4k2a, Pip4k2b, Pip4k2c, Pip4p1, Pip5k1b, Pip5k1c, Pithd1, Pitpna, Pitpnb, Pitpnc1, Pitpnm1, Pitpnm2, Pitpnm3, Pja2, Pkd1, Pkd1l3, Pkdcc, Pkdrej, Pkib, Pkig, Pkm, Pkmyt1, Pkn1,
Pkn2, Pknox1, Pkp4, Pla2g12a, Plaa, Plag1, Plagl1, Plagl2, Plbd2, Plcb2, Plcb3, Plcb4, Plcd3, Plce1, Plcg1, Plch2, Plcl1, Plcl2, Pld1, Pld5, Plec, Plekha1, Plekha2, Plekha3, Plekha5,
Plekha8, Plekhg1, Plekhg2, Plekhg5, Plekhh1, Plekhh2, Plekhh3, Plekhm2, Plekhm3, Plekho1, Plekho2, Plk3, Pllp, Plod1, Plod2, Plp2, Plpp1, Plpp4, Plpp5, Plpp6, Plrg1, Plscr3, Plxdc1, Plxna1, Plxna2,
Plxna4, Plxnb1, Plxnc1, Plxnd1, Pm20d2, Pmaip1, Pmepa1, Pmm1, Pmm2, Pmpca, Pms1, Pnkd, Pno1, Pnp, Pnpla2, Pnpla8, Pnrc1, Pnrc2, Poc1b, Podxl2, Pofut1, Pogk, Poglut3, Pold1, Poldip2,
Pole, Pole4, Polg, Polg2, Poli, Polk, Polm, Polr1c, Polr1d, Polr2a, Polr2b, Polr2d, Polr2h, Polr2m, Polr3c, Polr3g, Polr3h, Pom121, Pomgnt1, Pon2, Pop5, Popdc1, Popdc3, Por, Pou2f1,
Pou2f2, Pou4f1, Pou6f1, Ppa1, Ppa2, Ppara, Ppard, Ppargc1b, Ppdpf, Ppfia1, Ppfibp1, Pphln1, Ppia, Ppib, Ppid, Ppif, Ppig, Ppil3, Ppip5k1, Ppm1a, Ppm1d, Ppm1e, Ppm1g, Ppm1h, Ppm1l,
Ppm1m, Ppp1ca, Ppp1cc, Ppp1r12a, Ppp1r12b, Ppp1r12c, Ppp1r13b, Ppp1r14b, Ppp1r16b, Ppp1r18, Ppp1r2, Ppp1r21, Ppp1r26, Ppp1r3d, Ppp1r3e, Ppp1r3f, Ppp1r9a, Ppp1r9b, Ppp2cb, Ppp2r1b, Ppp2r2c, Ppp2r2d, Ppp2r3a, Ppp2r3d, Ppp2r5a,
Ppp2r5d, Ppp3ca, Ppp3cb, Ppp3cc, Ppp3r1, Ppp4r1, Ppp4r4, Pprc1, Prag1, Prcd, Prdm1, Prdm11, Prdm15, Prdm16, Prdm2, Prdm5, Prdm6, Prdm8, Prdx3, Prdx6, Prelid1, Prelid3b, Prep, Prex1, Prickle1,
Prickle2, Prickle4, Prima1, Primpol, Prkaa1, Prkaa2, Prkab1, Prkab2, Prkaca, Prkacb, Prkag1, Prkag2, Prkag3, Prkar1b, Prkar2a, Prkar2b, Prkca, Prkcb, Prkcd, Prkce, Prkch, Prkci, Prkcq, Prkcz, Prkd3,
Prkg2, Prkx, Prmt3, Prob1, Prok2, Prorp, Pros1, Proser1, Proser2, Prox1, Prpf19, Prpf38a, Prpf38b, Prpf39, Prpf40b, Prpf4b, Prps1l3, Prpsap1, Prpsap2, Prr12, Prr14l, Prr16, Prr3, Prr5, Prr7,
Prrc1, Prrc2b, Prrg3, Prrg4, Prrt1, Prrx2, Prss16, Prss36, Prune1, Prxl2c, Psd3, Psd4, Psen2, Psip1, Psma4, Psma6, Psma7, Psmd13, Psmd14, Psmd3, Psme3, Psme4, Psmf1, Psmg1, Psmg2,
Pspc1, Psph, Pstpip1, Pstpip2, Ptbp1, Ptbp2, Ptbp3, Ptcd1, Ptch1, Ptdss2, Pten, Ptger4, Ptges2, Ptges3l, Ptgfrn, Ptgr3, Ptgs1, Pth1r, Pthlh, Ptk2, Ptma, Ptms, Ptov1, Ptp4a1, Ptp4a2,
Ptp4a3, Ptpa, Ptpdc1, Ptpn11, Ptpn12, Ptpn13, Ptpn14, Ptpn18, Ptpn21, Ptpn3, Ptpn4, Ptpn7, Ptpn9, Ptpra, Ptprb, Ptprd, Ptpre, Ptprj, Ptprm, Ptprs, Ptprt, Ptpru, Ptprz1, Ptrh2, Pttg1ip,
Pum1, Pum2, Pura, Purb, Purg, Pus10, Pus3, Pus7, Pus7l, Pusl1, Pvalb, Pwwp2a, Pwwp2b, Pwwp3a, Pxk, Pxmp2, Pxn, Pxylp1, Pygo1, Pygo2, Pyurf, Qdpr, Qki, Qrich1, Qser1,
Qsox1, Qtman, R3hdm2, R3hdm4, Rab11fip2, Rab11fip3, Rab11fip4, Rab11fip5, Rab12, Rab14, Rab15, Rab22a, Rab23, Rab2a, Rab33b, Rab35, Rab39a, Rab3d, Rab3gap1, Rab3ip, Rab40c, Rab43, Rab4a, Rab5if, Rab6b,
Rab7, Rab8b, Rabep1, Rabgap1, Rabgap1l, Rabggtb, Rabl6, Rac1, Rac3, Racgap1, Rad17, Rad18, Rad23b, Rad52, Rad54l2, Rad9b, Radil, Raf1, Rai1, Rai14, Rai2, Ralgapa1, Ralgapa2, Ralgapb, Ralgds,
Ralgps2, Raly, Ramacl, Ramp1, Ramp2, Ran, Ranbp1, Ranbp17, Ranbp9, Rangap1, Rap1a, Rap1b, Rap1gap, Rap1gap2, Rap1gds1, Rap2a, Rap2c, Rapgef1, Rapgef2, Rapgef4, Rapgefl1, Raph1, Rarg, Rasa1, Rasa2,
Rasa3, Rasal2, Rasgef1a, Rasgef1c, Rasgrp1, Rasgrp2, Rasl10a, Rasl11a, Rassf2, Rassf3, Rassf5, Rassf8, Raver2, Rb1, Rb1cc1, Rbbp4, Rbbp6, Rbbp7, Rbbp8, Rbck1, Rbfa, Rbfox3, Rbis, Rbl1, Rbl2,
Rbm10, Rbm11, Rbm14, Rbm15, Rbm15b, Rbm17, Rbm24, Rbm26, Rbm27, Rbm33, Rbm38, Rbm39, Rbm43, Rbm47, Rbm4b, Rbm6, Rbms1, Rbmxl1, Rbpj, Rbpms, Rbpms2, Rbx1, Rc3h1, Rc3h2, Rcan1,
Rcan3, Rcbtb2, Rcc1, Rcc2, Rce1, Rchy1, Rcn1, Rcn2, Rcor1, Rcor2, Rcor3, Rcsd1, Rdh10, Rdh14, Rdh5, Rec114, Reck, Recql, Recql4, Reep2, Reep3, Reep5, Reep6, Rela, Relb,
Relch, Rell1, Reln, Relt, Repin1, Reps1, Rer1, Rere, Resf1, Rest, Retreg1, Retreg2, Rev1, Rev3l, Rex1bd, Rexo2, Rfc2, Rffl, Rfk, Rflnb, Rfng, Rftn1, Rfx2, Rfx3, Rfx7,
Rfx8, Rfxap, Rgcc, Rgl1, Rgl2, Rgma, Rgp1, Rgs10, Rgs12, Rgs22, Rgs3, Rgs6, Rgs7, Rhbdd3, Rhbdf1, Rhbdf2, Rhbdl3, Rhd, Rheb, Rhno1, Rhoa, Rhobtb1, Rhobtb3, Rhoc, Rhod,
Rhof, Rhog, Rhoq, Rhot1, Rhot2, Rhou, Rhpn2, Ric1, Rictor, Rif1, Rilp, Rimkla, Rimklb, Rims1, Rims2, Rims4, Rin3, Ring1, Riok2, Riox2, Ripk2, Ripor1, Ripor2, Rita1, Rmdn1,
Rmdn3, Rmi1, Rmnd1, Rmp64, Rnase6, Rnaseh2c, Rnasel, Rnd2, Rnf10, Rnf103, Rnf11, Rnf111, Rnf114, Rnf115, Rnf123, Rnf126, Rnf128, Rnf13, Rnf139, Rnf14, Rnf141, Rnf144a, Rnf145, Rnf146, Rnf149,
Rnf157, Rnf166, Rnf169, Rnf170, Rnf185, Rnf187, Rnf19a, Rnf19b, Rnf2, Rnf208, Rnf214, Rnf215, Rnf217, Rnf220, Rnf227, Rnf24, Rnf38, Rnf4, Rnf41, Rnf44, Rnf6, Rnf8, Rnft1, Rnpep, Rnpepl1,
Ro60, Rock2, Rogdi, Rom1, Romo1, Ror2, Rora, Rp9, Rpa1, Rpap1, Rpap2, Rpap3, Rpe, Rph3a, Rpia, Rpl14, Rpl15, Rpl18, Rpl19, Rpl30, Rpl31, Rpl32, Rpl36a, Rpl37, Rpl7,
Rplp0, Rpn2, Rpp40, Rprd1a, Rprd1b, Rps10, Rps17, Rps19, Rps19bp1, Rps23, Rps6, Rps6ka1, Rps6ka3, Rps6ka4, Rps6ka5, Rptor, Rpusd2, Rragc, Rras, Rrbp1, Rreb1, Rrm2b, Rrp15, Rrp1b, Rrp8,
Rsad1, Rsbn1, Rsf1, Rsl24d1, Rsph6a, Rspo1, Rsrc1, Rsrp1, Rtn1, Rtn2, Rtn3, Rtn4, Rtn4r, Rtn4rl1, Rubcn, Rufy2, Rufy3, Rundc3a, Runx1t1, Runx2, Runx3, Rusc1, Rusc2, Rusf1, Ruvbl2,
Rwdd1, Rxra, Rxrb, Rxylt1, Rybp, Ryk, Ryr3, S100a10, Sack1b, Sack1d, Sack1f, Sack1g, Sacm1l, Sacs, Sall3, Samd1, Samd10, Samd14, Samd15, Samd4, Samd5, Samd8, Samtor, Sanbr, Sap30l,
Sapcd2, Sar1b, Sart3, Satb1, Satb2, Sav1, Saxo6, Sbf1, Sbf2, Sbk1, Sbspon, Scaf1, Scaf11, Scaf4, Scaf8, Scap, Scarb2, Scarf2, Sccpdh, Schip1, Sclt1, Scmh1, Scn1b, Scn4b, Scn5a,
Scn8a, Sco1, Scrib, Scrt1, Scube2, Scube3, Scyl1, Sdc1, Sdc3, Sdccag8, Sdf4, Sdhaf2, Sdhb, Sdk1, Sdk2, Sec14l2, Sec16a, Sec22b, Sec22c, Sec23a, Sec23b, Sec24a, Sec31a, Sec61a1, Sec61a2,
Sec61b, Sec62, Sec63, Seh1l, Selenof, Selenoi, Selenon, Selplg, Sem1, Sema3c, Sema3d, Sema3f, Sema4a, Sema4b, Sema4c, Sema4d, Sema4g, Sema6b, Sema6c, Sema6d, Sema7a, Senp3, Senp6, Senp8, Sephs1,
Septin11, Septin2, Septin3, Septin8, Septin9, Serf1, Serf2, Sergef, Serinc3, Serinc5, Serpine2, Sertad1, Sertad2, Sertad4, Sesn1, Sesn2, Sesn3, Sestd1, Set, Setbp1, Setd1a, Setd1b, Setd2, Setd3, Setd5,
Setd6, Setdb2, Setx, Sez6, Sez6l2, Sf1, Sf3b4, Sfi1, Sfmbt1, Sfr1, Sfrp1, Sfrp2, Sft2d2, Sfxn1, Sfxn3, Sgcb, Sgcd, Sgce, Sgk1, Sgk3, Sgms1, Sgms2, Sgpl1, Sgpp1, Sgpp2,
Sgsm1, Sgsm2, Sgtb, Sh2b2, Sh2b3, Sh2d3c, Sh2d5, Sh3bp2, Sh3bp4, Sh3bp5, Sh3gl1, Sh3gl2, Sh3glb1, Sh3glb2, Sh3kbp1, Sh3pxd2a, Sh3pxd2b, Sh3rf1, Sh3rf3, Sh3tc1, Shank1, Shank3, Shb, Shc2, Shc3,
Shc4, She, Shf, Shisa5, Shisa6, Shisa7, Shisa8, Shisa9, Shisal1, Shld2, Shoc2, Shox2, Shroom3, Siae, Siah1a, Siah2, Sidt2, Sik1, Sik2, Sik3, Sike1, Simc1, Sinhcaf, Sipa1, Sipa1l1,
Siral2, Sirpa, Sirt1, Sirt3, Siva1, Six1, Six5, Ski, Skil, Skor1, Skp1, Sla, Slain1, Slain2, Slamf6, Slc10a7, Slc11a2, Slc12a2, Slc12a4, Slc12a5, Slc12a6, Slc12a7, Slc16a1, Slc16a3, Slc16a6,
Slc17a5, Slc17a7, Slc19a2, Slc1a1, Slc1a2, Slc1a4, Slc20a2, Slc22a23, Slc22a5, Slc23a2, Slc24a2, Slc25a12, Slc25a15, Slc25a22, Slc25a24, Slc25a25, Slc25a28, Slc25a29, Slc25a3, Slc25a30, Slc25a32, Slc25a33, Slc25a38, Slc25a39, Slc25a4,
Slc25a40, Slc25a42, Slc25a51, Slc26a6, Slc27a4, Slc29a1, Slc29a4, Slc2a1, Slc2a3, Slc2a6, Slc30a1, Slc30a4, Slc30a5, Slc30a9, Slc35a1, Slc35a3, Slc35a5, Slc35b1, Slc35b2, Slc35d1, Slc35d2, Slc35d3, Slc35e1, Slc35e2, Slc35e3,
Slc35f3, Slc35f5, Slc35g1, Slc36a4, Slc37a3, Slc38a1, Slc38a2, Slc39a11, Slc39a13, Slc39a6, Slc39a7, Slc39a8, Slc39a9, Slc41a2, Slc43a1, Slc43a3, Slc44a1, Slc45a4, Slc48a1, Slc49a4, Slc4a11, Slc4a2, Slc4a3, Slc4a4, Slc4a7,
Slc52a2, Slc5a6, Slc60a1, Slc61a1, Slc66a1, Slc68a2, Slc6a11, Slc6a3, Slc6a4, Slc6a6, Slc6a8, Slc72a1, Slc7a1, Slc7a10, Slc7a5, Slc7a6, Slc7a8, Slc8a3, Slc9a1, Slc9a2, Slc9a5, Slc9a7, Slc9a8, Slc9b2, Slc9d1,
Slco3a1, Slco4a1, Slf2, Slfn5, Slk, Slmap, Sltm, Smad2, Smad3, Smad5, Smad7, Smad9, Smagp, Smap1, Smarca4, Smarca5, Smarcc1, Smarcc2, Smarcd1, Smarcd2, Smarcd3, Smarce1, Smc2, Smc5, Smchd1,
Smg1, Smg7, Smg9, Smim10l1, Smim14, Smim19, Smim5, Smim7, Smo, Smox, Smpd3, Sms, Smtnl2, Smurf1, Smurf2, Smyd2, Smyd4, Snap29, Snap91, Snapc4, Snn, Snrk, Snrpa1, Snrpd3, Snrpe,
Snta1, Sntb2, Sntg2, Snx11, Snx13, Snx15, Snx16, Snx17, Snx18, Snx2, Snx21, Snx24, Snx25, Snx27, Snx29, Snx3, Snx30, Snx4, Snx5, Snx6, Snx7, Snx8, Snx9, Soat1, Sobp,
Socs1, Socs2, Socs3, Socs4, Socs5, Socs6, Socs7, Sorcs2, Sorcs3, Sorl1, Sos1, Sos2, Sowahb, Sox11, Sox5, Sox6, Sox7, Sp1, Sp3, Sp4, Spa17, Spag4, Spag9, Spart, Spast,
Spata1, Spata2, Spata31e2, Spata6, Spata6l, Spats2, Spc25, Spcs1, Specc1, Specc1l, Spef1, Speg, Spg7, Sphk1, Sphk2, Spindoc, Spire2, Spmip7, Spns2, Spop, Spopl, Sppl3, Spred1, Spred2, Sprtn,
Spry2, Spryd3, Spryd7, Spsb1, Spsb2, Spsb4, Sptan1, Sptb, Sptbn1, Sptbn4, Sptlc2, Sptssa, Sqle, Srbd1, Src, Srcap, Srcin1, Srebf1, Srebf2, Srek1ip1, Srgn, Sri, Srm, Srp19, Srp68,
Srp9, Srpk1, Srpk2, Srpra, Srr, Srrd, Srrm1, Srrm2, Srsf10, Srsf11, Srsf2, Srsf4, Srsf5, Srsf7, Srsf9, Ss18, Ss18l1, Ssb, Ssbp1, Ssbp2, Ssbp3, Ssbp4, Ssc4d, Ssh1, Ssh2,
Ssr1, Ssrp1, Sstr2, Ssx2ip, St3gal3, St3gal4, St3gal5, St3gal6, St6galnac4, St6galnac6, St7, St7l, St8sia5, St8sia6, Stac, Stag1, Stag2, Stam, Stam2, Stambpl1, Stap2, Stard10, Stard3nl, Stard6, Stard7,
Stard8, Stat5a, Stat5b, Stau1, Stau2, Stc2, Steap1, Steap2, Steap3, Stil, Stim1, Stim2, Stk10, Stk11, Stk17b, Stk24, Stk25, Stk26, Stk3, Stk31, Stk32c, Stk38l, Stk39, Stk4, Stk40,
Stkld1, Stn1, Stoml2, Ston2, Stox1, Strbp, Strip2, Strn3, Strn4, Stx11, Stx16, Stx17, Stx18, Stx2, Stx3, Stx7, Stxbp1, Stxbp5, Stxbp5l, Stxbp6, Styx, Styxl1, Sub1, Suclg2, Suco,
Suds3, Sugct, Sugp2, Sulf2, Sult2b1, Sumo2, Sumo3, Sun1, Sun2, Supt16, Supt3, Supt4a, Surf4, Susd4, Susd6, Suv39h1, Suv39h2, Svbp, Svil, Svop, Swt1, Syde1, Syde2, Syk, Sympk,
Sync, Syncrip, Syndig1, Syndig1l, Syne2, Syne3, Syngr1, Syngr2, Synj1, Synj2, Synm, Synrg, Sypl1, Sys1, Syt10, Syt12, Syt16, Syt7, Syt9, Syvn1, Tab1, Tab2, Tab3, Tacc1, Tacc3,
Taco1, Tada1, Tada3, Taf10, Taf11, Taf15, Taf1d, Taf3, Taf4, Taf5l, Taf6l, Taf7l, Taf9, Tafa5, Tamalin, Tanc1, Tanc2, Tango2, Taok3, Tapt1, Tarbp2, Tardbp, Tars3, Tasp1, Tatdn2,
Tatdn3, Tax1bp1, Tbc1d1, Tbc1d10a, Tbc1d10b, Tbc1d10c, Tbc1d12, Tbc1d14, Tbc1d16, Tbc1d20, Tbc1d23, Tbc1d24, Tbc1d2b, Tbc1d7, Tbc1d9, Tbc1d9b, Tbck, Tbk1, Tbkbp1, Tbl1x, Tbl1xr1, Tbl2, Tbpl1, Tbx1, Tbx15,
Tbx18, Tcea1, Tcea2, Tceanc, Tcf12, Tcf15, Tcf3, Tcf4, Tcf7, Tcf7l2, Tcfl5, Tcirg1, Tcp11l1, Tcta, Tcte2, Tdg, Tdp1, Tdp2, Tdrd3, Tdrd5, Tdrd7, Tead3, Tec, Teddm2, Tef,
Tefm, Ten1, Tenm3, Tenm4, Tent2, Tent4a, Tent4b, Tent5a, Tent5c, Terf2, Tesc, Tesk1, Tesk2, Tet2, Tet3, Tex10, Tex12, Tex2, Tex261, Tex264, Tex30, Tfam, Tfap4, Tfb2m, Tfdp1,
Tfdp2, Tfeb, Tfg, Tfrc, Tgfa, Tgfb1, Tgfb3, Tgfbr1, Tgfbrap1, Tgif1, Tgif2, Tgm2, Tgs1, Thap11, Thap12, Thap2, Thap4, Thbs4, Them4, Thoc7, Thra, Thrap3, Thrb, Thsd4, Thsd7a,
Thumpd3, Tia1, Tial1, Tigd2, Tigd3, Tigd5, Timcc, Timeless, Timm17a, Timp2, Tiparp, Tipin, Tiprl, Tirap, Tkt, Tlcd1, Tlcd3a, Tlcd5, Tle1, Tle2, Tle3, Tle4, Tlk1, Tlk2, Tln1,
Tlnrd1, Tm2d2, Tm2d3, Tm6sf1, Tm7sf2, Tm7sf3, Tm9sf2, Tm9sf3, Tmbim1, Tmcc1, Tmcc2, Tmcc3, Tmed2, Tmed5, Tmed7, Tmed8, Tmeff1, Tmem106b, Tmem115, Tmem116, Tmem117, Tmem120b, Tmem121, Tmem123, Tmem126a,
Tmem128, Tmem131, Tmem131l, Tmem132b, Tmem132c, Tmem132e, Tmem135, Tmem150a, Tmem151a, Tmem154, Tmem158, Tmem164, Tmem165, Tmem168, Tmem170b, Tmem171, Tmem175, Tmem178b, Tmem179b, Tmem183a, Tmem184b, Tmem186, Tmem19, Tmem192, Tmem198,
Tmem200b, Tmem201, Tmem216, Tmem220, Tmem223, Tmem229b, Tmem230, Tmem237, Tmem238, Tmem240, Tmem242, Tmem243, Tmem248, Tmem256, Tmem259, Tmem260, Tmem263, Tmem266, Tmem267, Tmem268, Tmem38a, Tmem38b, Tmem39b, Tmem41a, Tmem41b,
Tmem42, Tmem43, Tmem44, Tmem47, Tmem50b, Tmem51, Tmem60, Tmem62, Tmem63a, Tmem64, Tmem65, Tmem68, Tmem79, Tmem80, Tmem87b, Tmem94, Tmem98, Tmem9b, Tmf1, Tmie, Tmod2, Tmpo, Tmsb10, Tmtc1, Tmtc4,
Tmx4, Tnfaip1, Tnfaip2, Tnfaip3, Tnfaip8, Tnfrsf11a, Tnfrsf1b, Tnfrsf25, Tnfsf12, Tnfsfm13, Tnip1, Tnk2, Tnks2, Tnpo1, Tnpo2, Tnpo3, Tnrc18, Tnrc6c, Tns1, Tns3, Tob1, Tob2, Togaram2, Tom1, Tomm34,
Tomm6, Top2b, Top3b, Topbp1, Topors, Tor1a, Tor1aip1, Tor1aip2, Tox, Tox2, Tox3, Tpcn1, Tpd52, Tpgs2, Tpi1, Tpm1, Tpm4, Tpmt, Tppp, Tpr, Tpra1, Tprn, Tpst1, Tpst2, Tpt1,
Trabd, Trabd2b, Tradd, Traf1, Traf3, Traf4, Traf5, Traf6, Trafd1, Traip, Trak2, Tram1, Tram2, Trank1, Trappc10, Trappc13, Trappc14, Trappc8, Trav6d-3, Trdmt1, Trf, Trib1, Trib2, Trim11, Trim13,
Trim14, Trim2, Trim23, Trim24, Trim26, Trim27, Trim3, Trim35, Trim36, Trim37, Trim39, Trim41, Trim44, Trim62, Trim67, Trim68, Trim7, Trim8, Trio, Triobp, Trip12, Trip4, Trmt1, Trmt10c, Trmt2a,
Trmu, Trnau1ap, Trnp1, Troap, Trp53bp2, Trp53i11, Trp53i13, Trp53inp1, Trp53inp2, Trp53rka, Trp53rkb, Trpc4ap, Trpm7, Trpm8, Trps1, Trpv4, Trrap, Tsc22d1, Tsc22d2, Tsen15, Tsen2, Tsen34, Tsen54, Tsga10, Tshz3,
Tsku, Tsn, Tsnax, Tsnaxip1, Tspan13, Tspan14, Tspan17, Tspan18, Tspan2, Tspan33, Tspan5, Tspan9, Tspo, Tssk6, Tstd2, Ttbk1, Ttbk2, Ttc13, Ttc14, Ttc17, Ttc19, Ttc28, Ttc3, Ttc34, Ttc39a,
Ttc39d, Ttc4, Ttc7, Ttc7b, Ttc9b, Ttc9c, Tti1, Ttl, Ttll11, Ttll4, Ttll5, Ttpal, Ttyh1, Ttyh3, Tub, Tuba1a, Tuba1b, Tuba4a, Tubb2a, Tubb5, Tubgcp4, Tufm, Tulp3, Tulp4, Tunar,
Tusc1, Tut4, Tut7, Tvp23b, Twf1, Twf2, Twsg1, Txn1, Txn2, Txndc11, Txndc16, Txndc5, Txndc9, Txnip, Txnl1, Txnl4a, Txnl4b, Txnrd2, Txnrd3, Tyw3, Tyw5, U2af1, Uap1, Uap1l1, Uba1,
Uba2, Uba3, Uba52, Uba6, Ubac1, Ubald1, Ubald2, Ubap2l, Ubc, Ube2a, Ube2b, Ube2d1, Ube2d2a, Ube2d3, Ube2e1, Ube2e2, Ube2e3, Ube2f, Ube2g1, Ube2g2, Ube2h, Ube2i, Ube2j1, Ube2j2, Ube2k,
Ube2m, Ube2n, Ube2o, Ube2q1, Ube2q2, Ube2ql1, Ube2r2, Ube2v1, Ube2w, Ube2z, Ube3a, Ube3b, Ube3c, Ube3d, Ube4b, Ubiad1, Ubl3, Ublcp1, Ubn1, Ubn2, Ubp1, Ubqln1, Ubqln2, Ubqln4, Ubr2,
Ubr5, Ubr7, Ubtd1, Ubtd2, Ubxn1, Ubxn2a, Ubxn7, Uchl5, Uck2, Ufsp1, Ugcg, Ugdh, Ugp2, Ugt8a, Uhmk1, Uhrf1, Uhrf2, Ulk2, Ulk3, Unc119, Unc119b, Unc13a, Unc13b, Unc50, Unc5a,
Unc5b, Unc5c, Unc5d, Unc79, Unc80, Ung, Unkl, Upf3a, Upp1, Upp2, Uqcrc2, Uqcrh, Urb1, Urb2, Urgcp, Uri1, Usb1, Usf1, Usf2, Usf3, Uso1, Usp1, Usp10, Usp12, Usp13,
Usp16, Usp19, Usp2, Usp20, Usp24, Usp25, Usp28, Usp29, Usp3, Usp30, Usp31, Usp33, Usp34, Usp35, Usp36, Usp4, Usp40, Usp42, Usp43, Usp46, Usp47, Usp49, Usp53, Usp6nl, Usp9x,
Uspl1, Utp14b, Utp15, Utp3, Utp4, Uxs1, Vac14, Vamp1, Vamp2, Vamp3, Vamp4, Vamp5, Vangl1, Vars1, Vash1, Vav1, Vav2, Vav3, Vdac1, Vdac2, Vdac3, Vegfa, Vegfb, Vegfc, Vezf1,
Vezt, Vgll4, Vhl, Vkorc1l1, Vma12, Vmn1r4, Vmp1, Vopp1, Vpreb1a, Vps13b, Vps13c, Vps18, Vps25, Vps26a, Vps28, Vps36, Vps37a, Vps37b, Vps37c, Vps37d, Vps4a, Vps51, Vps54, Vps72, Vps9d1,
Vrk2, Vsig10, Vsir, Vstm2b, Vstm2l, Vstm4, Vwa8, Wac, Wapl, Wasf1, Washc4, Wbp1, Wbp11, Wbp4, Wdfy1, Wdhd1, Wdr1, Wdr12, Wdr26, Wdr36, Wdr41, Wdr53, Wdr77, Wdr89, Wdr91,
Wdtc1, Wee1, Wfdc3, Whrn, Wipf1, Wipf2, Wipf3, Wipi1, Wipi2, Wiz, Wnk2, Wnt11, Wnt2b, Wnt4, Wnt5b, Wnt6, Wnt7a, Wnt7b, Wnt9a, Wnt9b, Wrn, Wsb1, Wsb2, Wscd1, Wscd2,
Wtap, Wtip, Wwc2, Wwp1, Wwp2, Xbp1, Xk, Xkr6, Xkr8, Xpc, Xpo1, Xpo4, Xpo6, Xpo7, Xpot, Xpr1, Xrcc3, Xrcc5, Xrcc6, Xrn1, Xtbd1, Xxylt1, Xylt1, Xylt2, Yaf2,
Yap1, Yars1, Yars2, Ybx2, Ybx3, Ydjc, Yeats2, Yes1, Yipf2, Yipf3, Yipf6, Ykt6, Yme1l1, Ypel1, Ypel3, Ypel5, Yrdc, Ythdc1, Ythdf1, Ythdf2, Ythdf3, Ywhab, Ywhae, Ywhag, Ywhah,
Ywhaq, Ywhaz, Yy1, Yy2, Zbed4, Zbtb1, Zbtb10, Zbtb11, Zbtb12, Zbtb14, Zbtb18, Zbtb2, Zbtb21, Zbtb25, Zbtb26, Zbtb34, Zbtb35, Zbtb37, Zbtb38, Zbtb39, Zbtb4, Zbtb41, Zbtb42, Zbtb44, Zbtb45,
Zbtb46, Zbtb47, Zbtb49, Zbtb5, Zbtb6, Zbtb7a, Zbtb7c, Zbtb8os, Zc3h12a, Zc3h12c, Zc3h15, Zc3h4, Zc3h6, Zc3h7a, Zc3hav1, Zc3hav1l, Zcchc14, Zcchc2, Zcchc24, Zcchc8, Zcrb1, Zdhhc13, Zdhhc14, Zdhhc17, Zdhhc18,
Zdhhc2, Zdhhc20, Zdhhc21, Zdhhc23, Zdhhc3, Zdhhc5, Zdhhc6, Zdhhc8, Zeb1, Zeb2, Zer1, Zfand1, Zfand3, Zfand4, Zfand5, Zfas1, Zfc3h1, Zfhx3, Zfp12, Zfp148, Zfp2, Zfp219, Zfp236, Zfp24, Zfp26,
Zfp263, Zfp275, Zfp276, Zfp277, Zfp28, Zfp280c, Zfp280d, Zfp282, Zfp292, Zfp318, Zfp319, Zfp326, Zfp335, Zfp341, Zfp358, Zfp36, Zfp362, Zfp367, Zfp36l2, Zfp382, Zfp384, Zfp385b, Zfp386, Zfp39, Zfp395,
Zfp397, Zfp398, Zfp41, Zfp422, Zfp423, Zfp438, Zfp451, Zfp467, Zfp516, Zfp518a, Zfp518b, Zfp521, Zfp523, Zfp532, Zfp553, Zfp560, Zfp574, Zfp579, Zfp580, Zfp592, Zfp593, Zfp598, Zfp609, Zfp617, Zfp618,
Zfp62, Zfp628, Zfp629, Zfp637, Zfp639, Zfp64, Zfp641, Zfp644, Zfp646, Zfp652, Zfp664, Zfp668, Zfp672, Zfp687, Zfp689, Zfp69, Zfp7, Zfp703, Zfp704, Zfp707, Zfp710, Zfp740, Zfp746, Zfp763, Zfp768,
Zfp771, Zfp777, Zfp784, Zfp786, Zfp800, Zfp821, Zfp839, Zfp846, Zfp853, Zfp882, Zfp942, Zfp998, Zfpm1, Zfx, Zfyve19, Zfyve21, Zfyve28, Zfyve9, Zgpat, Zgrf1, Zhx1, Zhx2, Zhx3, Zkscan16, Zkscan17,
Zkscan2, Zkscan8, Zmiz1, Zmiz2, Zmym2, Zmym4, Zmym5, Zmynd11, Zmynd12, Zmynd19, Znfx1, Znrf1, Znrf2, Znrf3, Zranb3, Zscan25, Zscan29, Zswim5, Zswim6, Zswim7, Zswim8, Zw10, Zyg11a, Zyg11b, Zzef1,
Zzz3
